Organism: Bos taurus
Source: Gene Ontology annotations
Aspect: biological process
Evidence codes: IEA electronic annotation

Genes annotated directly (2):
- CEP72 (centrosomal protein 72): involved in, IEA
- MZT1 (mitotic spindle organizing protein 1): involved in, IEA

GO term: gamma-tubulin complex localization
Any process in which a gamma-tubulin complex is transported to, or maintained in, a specific location.
Identifier: GO:0033566
Synonyms: establishment and maintenance of gamma-tubulin complex localization; gamma-tubulin complex localisation
Parent terms: is a protein-containing complex localization
